Organism: Homo sapiens
Source: DGIdb

Targets (7):
- BAZ2B (bromodomain adjacent to zinc finger domain 2B): DTC
- EHMT2 (euchromatic histone lysine methyltransferase 2): DTC
- KDM4A (lysine demethylase 4A): DTC
- L3MBTL1 (L3MBTL histone methyl-lysine binding protein 1): DTC
- MAPK1 (mitogen-activated protein kinase 1): DTC
- MAPT (microtubule associated protein tau): DTC
- WRN (WRN RecQ like helicase): DTC

Compound: NSC-11437
